Compound: PD090611
Species: Homo sapiens
Database: Probes & Drugs

Targets (4):
- OPRL1 (opioid related nociceptin receptor 1): cellular pActivity 9.22
- OPRD1 (opioid receptor delta 1): cellular pActivity 6.05
- OPRK1 (opioid receptor kappa 1): cellular pActivity 7.6
- OPRM1 (opioid receptor mu 1): cellular pActivity 7.3
